Foxd1 (forkhead box D1)
Mus musculus, DoRothEA, low-confidence levels D and E

Confidence scale: A (highest, curated) to E (lowest, predicted from motifs or co-expression)

Confidence E, positive mode of regulation (486):
4931414P19Rik, Aacs, Aatk, Abcb7, Abcd2, Ablim1, Abr, Abtb3, Acin1, Acsl5, Adamtsl5, Adap1, Adarb1, Adgra1, Adgrg7, Adgrl3, Adgrv1, Adra1d, Agmo, Akap6, Alg6, Alkbh8, Allc, Alms1, Amtn,
Anapc5, Angptl7, Ankdd1a, Apc, Apod, Arhgap29, Arhgap6, Arhgef25, Arid2, Arl6, Atp2c1, Atp4a, Atp6ap2, Atr, Auh, Aunip, AW554918, B3gat1, B4galt2, Baiap2l2, BC031181, Bcl2l14, Bcr, Bltp1, Bmp3,
Bmp7, Bnc2, Brap, Btbd9, C2, Cadm3, Cald1, Ccdc112, Ccdc146, Ccdc174, Cd80, Cdc42ep1, Cdh19, Cdkl3, Cds1, Cdv3, Cep63, Cfb, Chm, Cimip2a, Clca1, Cldn19, Cldn8, Clec2m, Clic5,
Cmss1, Cnbd1, Cnot1, Cnot10, Cnrip1, Cntn3, Cntn4, Col1a2, Commd5, Cpa2, Crhbp, Crlf1, Crls1, Crot, Csf3r, Csn1s1, Ctnnbl1, Cyp7b1, D7Ertd443e, Dab1, Dact1, Dact3, Dcc, Ddx5, Dennd2b,
Depdc7, Depp1, Dhrs13, Dhrs3, Dip2a, Dlc1, Dnaaf1, Dnah12, Dnajc21, Dnajc6, Dnase2b, Dock9, Dpf3, Dpp8, Drd3, Drosha, Drp2, Dthd1, Dydc2, Ebf2, Ednrb, Egfr, Ehbp1l1, Eif2ak4, Eif6,
Elavl3, Elfn2, Emilin3, En1, Enpp6, Erc2, Eva1b, Exosc2, F10, F9, Faim2, Fam243, Fance, Fanci, Fgd3, Fgd6, Fgf20, Fggy, Fhl1, Fosl2, Foxc1, Foxd2, Foxo3, Foxred1, Foxred2,
Fstl3, Fut1, Fzd2, Fzd3, Galnt14, Galnt18, Garnl3, Gas2, Gas2l2, Gbe1, Gcgr, Glb1, Gli1, Glis1, Glyatl3, Gorasp1, Gpr183, Grhl3, Grm4, Grm5, Gstcd, Gtf2f2, Gzmk, Hcn1, Hdac7,
Hddc2, Heatr6, Hfm1, Hgd, Hk1, Hkdc1, Hopx, Hoxa6, Hoxc12, Hoxc4, Hoxc5, Hoxc6, Hpgds, Hs6st2, Ido2, Il16, Il1f10, Il1r2, Il4ra, Inpp4b, Ipo13, Iqsec1, Isx, Jmjd1c, Jmy,
Kank1, Kank2, Kcnk12, Kcnrg, Kdm2a, Kdm4c, Kif1a, Klf5, Klhl4, Klre1, Klrh1, Klri1, Klri2, Klrk1, Krit1, Krtap1-5, Krtap10-10, Krtap10-4, Krtap5-2, Krtap9-5, Lamc3, Ldb2, Lifr, Lima1, Limch1,
Lins1, Lipi, Llph, Lpcat2, Lrrd1, Lta, Ly6h, Lypd4, Mafk, Magi2, Mbnl2, Med15, Meox2, Mid1, Mims2, Mindy4, Mlip, Mllt10, Mmp13, Mpz, Mrpl32, Mrpl45, Mrtfa, Mt3, Mtmr14,
Mtrf1, Mtrfr, Myb, Myef2, Mylk3, Myocd, Nat1, Nat2, Nat3, Nbas, Ncam2, Ncmap, Ndufa9, Necab3, Nedd4l, Nin, Nipsnap3b, Nkain4, Nol4, Nr2f1, Nr2f2, Nrap, Nrxn1, Nt5dc1, Nt5m,
Ntn1, Nup85, Ocrl, Oma1, Or11g1, Or11h4, Or11h4b, Or1d2, Or2at4, Or4c12, Or4c12b, Or52j3, Or56a3, Or56a3b, Or6c2, Or6c76, Or6c76b, Or8d1, Or8d1b, Or8d23, Pabir3, Pak3, Papolg, Parp11, Parp6,
Pbx4, Pcdha12, Pcdhb18, Pcnt, Pdpn, Peg3, Pgf, Phf3, Pigk, Pik3cg, Plac1, Plp1, Polr2g, Pou3f1, Pou3f2, Ppef2, Ppil1, Ppm1n, Ppp1r9a, Prima1, Prkacb, Prkar2b, Prlr, Prok1, Prr27,
Prrg4, Prune2, Prx, Ptbp2, Ptch1, Ptgds, Ptgr3, Ptk2b, Ptx4, Pudp, Purg, Rad21, Rad54l2, Rasgef1c, Rasl12, Rc3h2, Reps1, Rhoh, Riok3, Rnf111, Rnf17, Rnf185, Rnf216, Robo4, Rora,
Rpn2, Ryr1, Samd3, Saxo2, Sbf2, Sbno1, Scube1, Sec23a, Sec63, Sel1l3, Septin10, Sfrp5, Sgcz, Shisa3, Shisa6, Shkbp1, Shox2, Sin3a, Sin3b, Slc25a13, Slc25a32, Slc2a1, Slc34a3, Slc38a2, Slc41a2,
Slc41a3, Slc5a6, Slc6a13, Slc9b1, Slc9c1, Slco1b2, Slco2b1, Slitrk1, Smad7, Smap2, Smarcad1, Smchd1, Smyd4, Snapc3, Snx12, Sod3, Sorbs3, Sorcs1, Sort1, Sos2, Sox2, Spaca1, Spata6l, Spata7, Spdye4a,
Spdye4b, Sptbn4, Srp54a, Srp54b, Srp54c, Srsf5, St6galnac1, Steap1, Steap2, Sub1, Sybu, Tagln, Tanc2, Tbc1d1, Tbc1d30, Tbc1d31, Tbx1, Tbx18, Tceanc, Tectb, Telo2, Tenm2, Terb2, Tex14, Tgif1,
Thap1, Tia1, Timm17b, Timm8b, Tmem132b, Tmppe, Tmprss4, Tnnc1, Tnpo1, Trappc2, Trappc8, Trio, Trp53i11, Tshz3, Tspan18, Ttc39b, Tubgcp6, Txnrd1, Uba1, Uba5, Ubd, Ubr4, Ubr7, Ugt2a1, Unc13c,
Unc5d, Upf1, Urgcp, Uri1, Usp47, Usp54, Vapb, Vim, Virma, Vps13b, Vps4b, Vstm2a, Vwa3b, Wdpcp, Wdr13, Wrap73, Wwox, Yipf4, Ythdc1, Zap70, Zc3h13, Zc3h14, Zfp397, Zfp457, Zfp518a,
Zfp536, Zfp579, Zfp583, Zfp595, Zfp609, Zfp647, Zfp738, Zfp953, Zmym2, Zmym5, Zw10
